Phenotype: adductor mandibulae
Species: Danio rerio
Database: ZFIN single-gene phenotypes, by affected structure or process
Description: Is a mandibular muscle that forms along the palatoquadrates and inserts on Meckel's cartilages and functions in jaw closing.
Identifier: ZFA:0007049
Synonyms: dorsal adductor mandibulae
Parent terms: is a mandibular muscle
Aspect: zebrafish anatomy

Genes whose perturbation gives this phenotype (6):
- ext2 (exostosin glycosyltransferase 2): (shortened) ext2<to273b/to273b> ZDB-PUB-140513-351; (increased width) ext2<to273b/to273b> ZDB-PUB-140513-351
- tbx1 (T-box transcription factor 1): (absent) tbx1<tu285/tu285> ZDB-PUB-180802-10
- gdf3 (growth differentiation factor 3): (absent) gdf3<fb20a/fb20a> ZDB-PUB-180802-10
- smyd1b (SET and MYND domain containing 1b): (decreased amount) smyd1b<sa15678/sa15678> ZDB-PUB-210508-1; (decreased distribution) smyd1b<sa15678/sa15678> ZDB-PUB-210508-1
- hspb1 (heat shock protein family B (small) member 1): (decreased thickness) WT + MO1-hspb1 ZDB-PUB-130124-16; (muscle cell decreased size) WT + MO1-hspb1 ZDB-PUB-130124-16; (regulation of myofibril size disrupted) WT + MO1-hspb1 ZDB-PUB-130124-16
- scxa (scleraxis bHLH transcription factor a): (skeletal muscle cell mislocalised) scxa<kg170/kg170> (AB) ZDB-PUB-190518-9
